microRNA set: positive regulation of glucose metabolic process (GO:0010907)
Species: Mus musculus
Database: miEAA, GO Annotations indirect mature

microRNAs (34):
- mmu-let-7b-5p
- mmu-miR-101a-3p
- mmu-miR-126a-3p
- mmu-miR-139-5p
- mmu-miR-145a-5p
- mmu-miR-149-5p
- mmu-miR-150-5p
- mmu-miR-155-5p
- mmu-miR-182-5p
- mmu-miR-199a-3p
- mmu-miR-214-3p
- mmu-miR-23a-3p
- mmu-miR-24-3p
- mmu-miR-27a-3p
- mmu-miR-29b-1-5p
- mmu-miR-3082-5p
- mmu-miR-30e-5p
- mmu-miR-342-5p
- mmu-miR-466d-5p
- mmu-miR-466f
- mmu-miR-466h-5p
- mmu-miR-466i-5p
- mmu-miR-466j
- mmu-miR-466k
- mmu-miR-466l-5p
- mmu-miR-466m-5p
- mmu-miR-466n-5p
- mmu-miR-5135
- mmu-miR-665-3p
- mmu-miR-669m-5p
- mmu-miR-696
- mmu-miR-709
- mmu-miR-758-3p
- mmu-miR-7b-5p
